Organism: Homo sapiens
Source: miEAA, miRWalk GO mature

microRNAs (46):
- hsa-miR-1296-5p
- hsa-miR-21-5p
- hsa-miR-9-5p
- hsa-miR-126-5p
- hsa-miR-186-5p
- hsa-miR-766-3p
- hsa-miR-671-3p
- hsa-miR-615-3p
- hsa-miR-133a-3p
- hsa-miR-142-3p
- hsa-miR-33a-5p
- hsa-miR-335-5p
- hsa-miR-342-3p
- hsa-miR-132-3p
- hsa-miR-98-5p
- hsa-miR-941
- hsa-miR-3691-5p
- hsa-miR-155-5p
- hsa-miR-124-3p
- hsa-miR-10b-5p
- hsa-miR-671-5p
- hsa-miR-219a-5p
- hsa-miR-16-5p
- hsa-miR-92a-3p
- hsa-miR-26b-5p
- hsa-miR-17-5p
- hsa-miR-149-5p
- hsa-miR-122-5p
- hsa-miR-215-5p
- hsa-let-7b-5p
- hsa-miR-484
- hsa-miR-1-3p
- hsa-miR-99a-5p
- hsa-miR-181a-5p
- hsa-miR-106a-5p
- hsa-miR-1301-3p
- hsa-miR-339-5p
- hsa-miR-125b-5p
- hsa-miR-25-3p
- hsa-miR-192-5p
- hsa-miR-361-5p
- hsa-miR-193b-3p
- hsa-miR-15b-5p
- hsa-miR-224-5p
- hsa-miR-375-3p
- hsa-miR-663a

microRNA set: GO0030204 chondroitin sulfate metabolic process
